Organism: Homo sapiens
Source: Enrichr library CCLE Proteomics 2020
Set type: proteins with high abundance in a cell line or tissue by mass spectrometry
Resource: https://portals.broadinstitute.org/ccle

Genes (591):
ABCC1 ABLIM1 ABLIM3 ABR ABT1 ACAD9 ACTN4 ADGRE5 ADGRG6 ADPGK AFAP1L2 AGO3 AGPAT4 AGTRAP AHNAK2 AIFM1 AKIP1 AKT2 ALG1 ALG12 ALG6 ALG8 ALG9 ALS2 ANO2
ANO6 ANPEP ANXA2 APH1A API5 APMAP APOOL APTX ARHGAP26 ARL4C ARL6IP6 ARMC1 ATAD3B ATF3 ATF6B ATL2 ATP11B ATP11C ATP5F1E ATP5MF-PTCD1 ATP5MK ATP6AP1 ATP6AP2 ATP6V0C ATP9B
ATR ATRAID B3GLCT BAIAP2L1 BCAP29 BCAP31 BCAS4 BCS1L BET1L BTN2A1 C18ORF21 CAV2 CCDC137 CCDC167 CCDC90B CCL5 CCRL2 CCZ1 CD151 CD44 CD70 CD99L2 CDC40 CEND1 CERS2
CERS5 CFAP36 CHCHD5 CHDH CHFR CHID1 CHST2 CHSY3 CLCA4 CLCN5 CLIP4 CLN3 CLPTM1L CLTC CMSS1 CNNM2 CNTLN COMMD1 COX15 COX20 CPNE8 CTDP1 CTR9 CTSA CUL1
CUL5 DAD1 DCAF13 DDOST DDX21 DDX41 DDX46 DDX47 DDX49 DECR2 DENND4B DES DGKE DHCR7 DHX16 DHX32 DHX33 DIMT1 DIPK1B DKK1 DLX3 DNAJB12 DNAJB14 DNAJC11 DNAJC14
DPAGT1 DPY19L1 DPY19L4 DYRK1A DYRK1B ECE1 ECH1 EDIL3 EEF1A1 EEF1A1P5 EEF1G EEIG1 EEPD1 EIF3B EIF3C EIF3L EIF3M EIF4G2 ELFN1 ELOVL5 EMB EMC1 EMC2 EMC9 EMD
EMG1 ENTPD6 EOGT EPB41L5 EPHA2 EPHA6 EPHB4 ERAL1 ERLIN1 ESYT1 FADS1 FADS2 FAF2 FAM241B FAM50A FBL FBLL1 FBXL12 FBXO46 FBXO6 FNDC3B FRA10AC1 FZD7 GALNS GALNT2
GALNT7 GBP5 GET1 GLRX2 GNA12 GNAO1 GNAS GNB5 GNE GNG5 GNL3L GPAA1 GPAT3 GPR161 GPSM2 GTPBP10 H2AZ2 HAPLN3 HARS2 HDLBP HEG1 HJURP HMOX1 HNRNPH3 HOXC10
HOXC13 HS2ST1 HUS1 IARS2 IFT56 IGF2R IGHM IMP3 IMP4 IPO7 ITGB1 ITPRIP ITPRIPL2 JAM3 JMJD6 KHDRBS3 KIAA0319L KIF16B KIF3B KMO KPNA6 KREMEN2 KRR1 KRT8 LEPROT
LGALS8 LIG4 LIPA LMAN2L LMF1 LNPEP LPGAT1 LRP5 LRPPRC LRRC59 LRRC8B LTBP2 MAFK MAGT1 MBTPS1 MCUR1 ME3 MED14 MED16 MED27 MED29 METTL1 MFGE8 MGAT4B MICOS10
MICOS13 MIDN MITD1 MLH1 MOSPD1 MPV17 MRPL10 MRPL11 MRPL15 MRPL16 MRPL19 MRPL20 MRPL21 MRPL23 MRPL24 MRPL3 MRPL37 MRPL4 MRPL45 MRPL48 MRPL57 MRPS12 MRPS18A MRPS21 MRPS30
MRPS5 MRPS7 MRPS9 MSH3 MSX1 MT-ND1 MT-ND5 MTERF3 MTERF4 MTG1 MTMR7 MTO1 MTREX MXRA8 MYO19 MYO1C MYPN MYSM1 NCAPD3 NCLN NDUFAF7 NDUFB10 NDUFB4 NDUFC1 NEFH
NEK4 NES NID1 NKRF NLE1 NME3 NME4 NOC2L NOCT NOM1 NPC1 NPC1L1 NPLOC4 NSDHL NT5DC3 OAT ODAD2 OLFML2A ORMDL1 OSBPL10 OSBPL11 OSTM1 P2RY2 PADI2 PAK1IP1
PAK4 PANX1 PARG PARN PCM1 PCP4L1 PDE3B PDHX PEAR1 PERP PEX16 PIGS PIP4P2 PIP5K1A PLBD1 PLEKHG2 PLPP1 PLXND1 PMS2 PNO1 POFUT1 POFUT2 POFUT4 POGLUT1 POP4
PPDPF PPP1R14A PPWD1 PRAF2 PRDM8 PRICKLE2 PRPF39 PRSS23 PSAP PSEN2 PSMA3 PTDSS2 PTPMT1 PUSL1 RAB31 RAB7A RAD50 RAP1B RAP2C RARS2 RBM3 RBM34 RBX1 RCE1 REEP3
RER1 RFT1 RGS20 RHBDD2 RHOG RHOT1 RIOX2 RNF6 RNGTT ROMO1 RPF2 RPL10 RPL22 RPL27 RPL3 RPL6 RPL7 RPL7A RPL9 RPN1 RPP25 RPP30 RPP40 RPS13 RPS23
RPS27L RPS7 RPUSD4 RRP12 RRP8 RRP9 RTN4 RTN4R SACM1L SAMD4B SARS2 SCAMP4 SCARB1 SCD SDAD1 SDK1 SEC63 SEMA3C SEMA4C SEPTIN9 SERINC1 SETD9 SETDB2 SFT2D1 SFXN4
SH2B1 SH3BP4 SHOX2 SIRAL1 SIRT1 SIRT7 SLC12A5 SLC12A7 SLC15A4 SLC16A2 SLC25A22 SLC25A28 SLC25A33 SLC25A35 SLC25A5 SLC29A1 SLC2A6 SLC30A5 SLC30A6 SLC35F6 SLC36A4 SLC38A10 SLC39A6 SLC4A7 SLC60A2
SLC61A1 SLC66A2 SLC9A6 SLIT3 SMAD3 SMAD9 SMARCA1 SMARCD3 SMG1 SMIM1 SMU1 SNRPB SNX11 SNX13 SNX14 SOAT1 SOBP SPATS2L SPG21 SPINK1 SPNS1 SPTBN4 SRFBP1 SRP14 SRP68
STAC STARD3NL STAT3 STK16 STN1 STT3A STT3B SUN1 SUPT5H SUPV3L1 SUSD5 SYNM SYNPO TAFAZZIN TAOK1 TBC1D20 TBC1D8 TBL2 TCTN3 TECR TEFM TENT2 TESMIN TFB1M THOC1
THOC2 THOC5 TIMM17A TIMM21 TIMM23 TIMM44 TIMM50 TLCD1 TM2D1 TM9SF4 TMEM101 TMEM106B TMEM126A TMEM126B TMEM127 TMEM135 TMEM14C TMEM161A TMEM177 TMEM38B TMEM87B TMEM9B TMLHE TMX2 TNS3
TOR1AIP1 TOR3A TOX2 TP53I11 TRERF1 TRIM21 TRIM3 TRIM37 TRIM4 TRIM47 TRIP12 TRIQK TRMT6 TRUB2 TSC1 TSNARE1 TSPAN15 TTC14 TXNDC11 TYW1 UBE2E1 UBE4A UFD1 ULBP1 UPP1
UQCC6 USP39 UTP15 UTP18 UXS1 VAMP2 VAMP7 VIM VKORC1L1 VMA21 VMP1 VPS26C VPS33A VPS41 VSIG2 VWA1 WDFY1 WDR4 WDR45B WFS1 XAB2 XPO1 XRCC4 XRCC5 XRCC6
ZBTB5 ZC3H3 ZDHHC6 ZFP36 ZMPSTE24 ZMYM1 ZNF195 ZNF205 ZNF239 ZNF341 ZNF525 ZNF548 ZNF557 ZNF564 ZNF761 ZNHIT6

Set: PANC1 PANCREAS TenPx37
